# negative regulation of DNA amplification

Organism: Saccharomyces cerevisiae S288C
Source: Gene Ontology annotations
Aspect: biological process
Evidence codes: IMP mutant phenotype

Any process that stops, prevents or reduces the frequency, rate or extent of DNA amplification.

Genes annotated directly (2):
- PNC1 (nicotinamidase): involved in, IMP PMID:26195783
- SIR2 (NAD-dependent histone deacetylase SIR2): involved in, IMP PMID:26195783

Identifier: GO:1904524
Synonyms: down regulation of DNA amplification; down-regulation of DNA amplification; downregulation of DNA amplification
Parent terms: is a regulation of DNA amplification; is a negative regulation of DNA biosynthetic process
Regulates: negatively regulates DNA amplification
